Organism: Saccharomyces cerevisiae S288C
Source: Gene Ontology annotations
Aspect: biological process
Evidence codes: IEA electronic annotation

Genes annotated directly (2):
- ADE3 (trifunctional formate-tetrahydrofolate ligase/methenyltetrahydrofolate cyclohydrolase/methylenetetrahydrofolate dehydrogenase ADE3): involved in, IEA
- ADO1 (adenosine kinase): involved in, IEA

Further genes annotated to more specific terms (102):
- APT2 (adenine phosphoribosyltransferase APT2)
- ADE8 (phosphoribosylglycinamide formyltransferase)
- NCA3 (SUN family protein NCA3)
- ADE2 (phosphoribosylaminoimidazole carboxylase ADE2)
- CAB2 (phosphopantothenate--cysteine ligase CAB2)
- RNR2 (ribonucleotide-diphosphate reductase subunit RNR2)
- ADK1 (adenylate kinase ADK1)
- YAR075W
- CYR1 (adenylate cyclase)
- APT1 (adenine phosphoribosyltransferase APT1)
- VHS3 (phosphopantothenoylcysteine decarboxylase complex subunit VHS3)
- PDX1 (Pdx1p)
- HPT1 (hypoxanthine phosphoribosyltransferase)
- IMD4 (IMP dehydrogenase IMD4)
- ATP19 (F1F0 ATP synthase subunit k)
- SNZ2 (pyridoxine biosynthesis protein SNZ2)
- POS5 (NADH kinase)
- ATP5 (F1F0 ATP synthase subunit 5)
- ATP2 (F1F0 ATP synthase subunit beta)
- ACC1 (acetyl-CoA carboxylase ACC1)
- IMD2 (IMP dehydrogenase IMD2)
- CAB4 (putative pantetheine-phosphate adenylyltransferase)
- PRS2 (ribose phosphate diphosphokinase subunit PRS2)
- ATP20 (F1F0 ATP synthase subunit g)
- BNA3 (kynurenine--oxoglutarate transaminase)
- SIR2 (NAD-dependent histone deacetylase SIR2)
- YEF1 (NADH/NAD(+) kinase)
- ADE12 (adenylosuccinate synthase)
- ATP4 (F1F0 ATP synthase subunit 4)
- ADK2 (adenylate kinase ADK2)
- XPT1 (xanthine phosphoribosyltransferase)
- BNA2 (dioxygenase BNA2)
- GUD1 (guanine deaminase)
- ADE6 (phosphoribosylformylglycinamidine synthase)
- PRS1 (ribose phosphate diphosphokinase subunit PRS1)
- PAN5 (2-dehydropantoate 2-reductase PAN5)
- ATP15 (F1F0 ATP synthase subunit epsilon)
- PNC1 (nicotinamidase)
- PNP1 (purine-nucleoside phosphorylase)
- UTR1 (NADH/NAD(+) kinase)
- PRM15 (phosphoribomutase PRM15)
- CAB5 (putative dephospho-CoA kinase)
- FMS1 (polyamine oxidase)
- MTD1 (methylenetetrahydrofolate dehydrogenase (NAD(+)))
- ATP6 (F1F0 ATP synthase subunit a)
- ATP3 (F1F0 ATP synthase subunit gamma)
- GUK1 (guanylate kinase)
- ATP8 (F1F0 ATP synthase subunit 8)
- BNA1 (3-hydroxyanthranilate 3,4-dioxygenase)
- OLI1 (F0 ATP synthase subunit c)
- RNR3 (ribonucleotide-diphosphate reductase subunit RNR3)
- NMA1 (nicotinamide-nucleotide adenylyltransferase NMA1)
- BNA6 (nicotinate-nucleotide diphosphorylase (carboxylating))
- PRS4 (ribose phosphate diphosphokinase subunit PRS4)
- ADE17 (bifunctional phosphoribosylaminoimidazolecarboxamide formyltransferase/IMP cyclohydrolase ADE17)
- YNK1 (nucleoside diphosphate kinase)
- ADE57 (bifunctional aminoimidazole ribotide synthase/glycinamide ribotide synthase)
- ADE16 (bifunctional phosphoribosylaminoimidazolecarboxamide formyltransferase/IMP cyclohydrolase ADE16)
- IMD1 (Nonfunctional protein with homology to IMP dehydrogenase; blocked reading frame, located close to the telomere; not expressed at detectable levels; YAR073W and YAR075W comprise a continuous reading frame in most strains of S. cerevisiae; YAR073W/YAR075W together have a paralog, IMD2, that arose from a segmental duplication)
- QNS1 (glutamine-dependent NAD(+) synthetase)
- ECM31 (3-methyl-2-oxobutanoate hydroxymethyltransferase)
- SIS2 (phosphopantothenoylcysteine decarboxylase complex subunit SIS2)
- MCO10 (Mco10p)
- PRS5 (ribose phosphate diphosphokinase subunit PRS5)
- GUA1 (GMP synthase (glutamine-hydrolyzing))
- ALD2 (aldehyde dehydrogenase (NAD(+)) ALD2)
- RNR4 (ribonucleotide-diphosphate reductase subunit RNR4)
- LPD1 (dihydrolipoyl dehydrogenase)
- RNR1 (ribonucleotide-diphosphate reductase subunit RNR1)
- AMD1 (AMP deaminase)
- IMD3 (IMP dehydrogenase IMD3)
- ADE4 (amidophosphoribosyltransferase)
- POF1 (nicotinamide-nucleotide adenylyltransferase)
- PRS3 (ribose phosphate diphosphokinase subunit PRS3)
- LAT1 (dihydrolipoyllysine-residue acetyltransferase)
- PAN6 (pantoate--beta-alanine ligase PAN6)
- BNA4 (kynurenine 3-monooxygenase)
- ACS2 (acetate--CoA ligase ACS2)
- ATP17 (F1F0 ATP synthase subunit f)
- TIM11 (F1F0 ATP synthase subunit e)
- NRK1 (ribosylnicotinamide kinase)
- AAH1 (adenine deaminase)
- CAB1 (pantothenate kinase)
- PDB1 (pyruvate dehydrogenase (acetyl-transferring) subunit E1 beta)
- ADE1 (phosphoribosylaminoimidazolesuccinocarboxamide synthase)
- NPT1 (nicotinate phosphoribosyltransferase)
- BNA5 (kynureninase)
- ATP1 (F1F0 ATP synthase subunit alpha)
- ACS1 (acetate--CoA ligase 1)
- URH1 (trifunctional uridine nucleosidase/nicotinamide riboside hydrolase/nicotinic acid riboside hydrolase)
- ATP16 (F1F0 ATP synthase subunit delta)
- ADE13 (adenylosuccinase ADE13)
- ISN1 (IMP 5'-nucleotidase)
- NMA2 (nicotinamide-nucleotide adenylyltransferase NMA2)
- HFA1 (acetyl-CoA carboxylase HFA1)
- ATP7 (F1F0 ATP synthase subunit d)
- CAB3 (phosphopantothenoylcysteine decarboxylase complex subunit CAB3)
- SER1 (O-phospho-L-serine:2-oxoglutarate transaminase)
- ATP14 (F1F0 ATP synthase subunit h)
- PDA1 (pyruvate dehydrogenase (acetyl-transferring) subunit E1 alpha)
- BNA7 (arylformamidase)
- ATP18 (F1F0 ATP synthase subunit i)

GO term: purine-containing compound biosynthetic process
The chemical reactions and pathways resulting in the formation of a purine-containing compound, i.e. any compound that contains purine or a formal derivative thereof.
Identifier: GO:0072522
Synonyms: purine and derivative biosynthetic process; purine-containing compound anabolism; purine-containing compound biosynthesis; purine-containing compound formation; purine-containing compound synthesis
Parent terms: is a biosynthetic process; is a purine-containing compound metabolic process
Child terms with annotated genes: purine nucleotide biosynthetic process (76); purine nucleobase biosynthetic process (10); coenzyme A biosynthetic process (12); purine nucleoside biosynthetic process (8); purine-containing compound salvage (38); acyl-CoA biosynthetic process (9)
